DGIdb Drug Targets 2026
Organism: Homo sapiens
Source: Harmonizome
Sets of proteins targeted by drugs by data aggregation

MRPL36, RPSA (ERAVACYCLINE DIHYDROCHLORIDE)
SLC10A2 (SC-435)
FAP, DPP9, DPP8, DPP4 (COMPOUND 9 [PMID: 20718420])
ESR2, ESR1 (MK-6913)
PIK3CD, MTOR, PIK3CA (COMPOUND 7 [PMID: 31955578])
P2RY12 (PSB-0702)
FGFR3, PDGFRB, CYP1A2 (TRAPIDIL)
SSTR2 (SIFA-ASN(ACNH-Β-GLC)-PEG-TYR3-OCTREOTATE)
HSD17B2 (COMPOUND 24 [PMID: 31343176])
FDFT1 (BPH-830)
STAT3 (STAT3 INHIBITOR 8Q)
NLRP3 (NLRP3 INHIBITOR 3 [PMID: 33255820])
MCHR1 ([125I][PHE13,TYR19]MCH)
OPRD1, OPRK1, OPRM1 (ETORPHINE; An alcohol that has formula C25H33NO4. (Chemical Entities of Biological Interest Ontology, CHEBI_4912))
MTNR1B ((HYDROXYMETHYLPHENYL)AGOMELATINE)
CYP2C9, CYP2C19, CYP3A4 ((R)-FELODIPINE)
PTH2R, PTH1R (TIP39-(7-39) (HUMAN/BOVINE))
TNFRSF8 (ANTI-CD30 MONOCLONAL ANTIBODY MDX-1401)
F13A1 (FACTOR XIII, HUMAN)
CCL5, CSF2 (RECOMBINANT OX40 LIGAND)
TBXA2R ([125I]PTA-OH)
GLUL (OXYLANTHANUM CARBONATE)
KEAP1 (ISOQUINOLINE 17 [PMID: 30122040])
P2RY12 (PSB-0739)
OPRM1 (OXYCODONE TEREPHTHALATE)
GRM2 (MNI-137)
CYP2J2 (COMPOUND 4 [PMID: 16495056])
PTH2R, PTH1R ([ILE5,TRP23]PTHRP-(5-36))
GRIN3A, GRIN2A, GRIN2B (NERAMEXANE)
EHMT2 (CYCLOPIAZONIC ACID)
